Organism: Homo sapiens
Source: Harmonizome dataset Klijn et al., Nat. Biotechnol., 2015 Cell Line Gene CNV Profiles
Set type: cell line
Association: gene-cell line associations by copy number variation of gene across cell lines
Measurement: copy number variation by microarray

High copy number (361):
RNU6-52P, CST13P, FOXA2, LOC284788, NAPB, THBD, GGTLC1, TUBA3C, CES1P1, GZF1, ANKRD20A9P, FLJ33581, CST9L, LOC100289308, LINC01431, CST9, SLC6A2, RNU6-76P, CD93, CST11, CES1P2, LINC00261, NXT1, CST1, PHF2P1,
CST8, LINC00421, CST3, CST5, LOC100505664, LOC100653086, CSTL1, SSTR4, LINC00442, LOC100653057, ANKRD26P3, CST2, RNU6-55P, LINC00408, LINC00656, CST4, SYNDIG1, TPTE2, PTPRE, MKI67, FOXI2, LOC387720, KIZ, CES1, CLRN3,
PAX1, NKX2-2, RALGAPA2, XRN2, NKX2-4, CTTNBP2, WNT2, CFTR, INSM1, LINC01432, ST7-OT3, LOC100506489, ST7-AS2, ST7, EGFR, EGFR-AS1, LANCL2, VOPP1, MDFIC, ASZ1, HPVC1, CAV2, TFEC, CAV1, MIR3666,
FOXP2, TES, VSTM2A-OT1, VSTM2A, SEC61G, ST7-AS1, ST7-OT4, LINC01446, CAPZA2, MET, DRD5, PASK, MTERF4, HDLBP, PPP1R7, ANO7, DGAT2, LINC01168, LOC283214, SLC2A9, WDR1, SERPINH1, SEPTIN2, MIR3138, PPP1R3A,
MOGAT2, MAP6, NRP2, SLCO2B1, UVRAG-DT, GDPD5, ARRB1, MIR326, XRRA1, SPCS2, NEU3, OR2AT4, SFXN2, TFAP4, CORO1B, GPR152, CABP4, TMEM134, LOC100507501, KLHL35, RPS3, SNORD15A, SNORD15B, GSTP1, TBX10,
PITPNM1, CDK2AP2, AIP, ACY3, ARL3, NDUFV1, ALDH3B2, TRIM8, CABP2, NUDT8, DOC2GP, DIO1, LOC100507657, IFT25, LRRC42, RNU6-46P, FAM86C2P, MIR548W, MIAT, TCEANC2, TMEM59, LDLRAD1, MIR4781, ELAVL4, IGHMBP2,
CRYBB1, CRYBA4, MRPL21, MIR4527, PCDH1, OR11H12, LOC642426, MIR3164, DNAJC12, MRGPRD, FSHR, IGANRP, MRGPRF, ARAP3, MIR3922, DKK1, PRKG1-AS1, TPCN2, CYRIA, TRIB2, B3GAT1, EDIL3, MIR3125, GLB1L2, VPS11,
MIR548K, HINFP, C2CD2L, DPAGT1, MIR4697, H2AX, PTPRCAP, HYOU1, PLB1, IGSF9B, HMBS, ABCG4, RCBTB2, SLC37A4, DDX1, SLIT3, FADD, CHST11, NLRX1, LINC00458, LINC00954, NCAPD3, MN1, MIR3656, TRAPPC4,
RPS25, NUAK1, VPS26B, ANO1, JAM3, NHERF4, LINC02584, THYN1, FOXRED1, CENATAC, ACAD8, LTO1, DOCK2, CTB-174D11.1, GLB1L3, CARMN, RPUSD4, CCDC85C, TIRAP, MIR145, MIR143, SPDL1, MIR5693, SRPRA, FGF3,
LINC00462, LOC100130507, CCNK, MYCNOS, MYCN, SERPINE3, MIR218-2, RPL23AP64, LCP2, C5orf58, SIRAL1, DCPS, PKNOX2, DRC12, FGF4, MIR585, CCND1, MIR1297, SPATA19, GSEC, MCAM, LHCGR, KCNIP1, LOC100128239, NTM-AS1,
LINC01366, LOC100128059, NTM, MYEOV, RNF26, B3GAT1-DT, FLJ31356, LINC01187, FOSL2, KCNMB1, INSYN2B, CBL, FGF19, LOC285627, LOC285626, FOXR1, CYSLTR2, GRIK4, PCDH8, OPCML, MIR759, LOC100133106, ST3GAL4, MIR378E, C1QTNF5,
MFRP, UPK2, FOXI1, KIRREL3, USP2, CYP46A1, HHIPL1, MIR4492, FEZ1, HEPACAM, LOC729173, PATE2, TRIM29, PATE3, PATE1, MGC39545, PATE4, TECTA, ROBO4, ROBO3, BCL9L, KIRREL3-AS2, MIR3167, KIRREL3-AS3, SLC37A2,
CXCR5, HEPN1, TBCEL, NECTIN1, PRKCE, OR4D5, OR6T1, OR8D4, GRAMD1B, EI24, HSPA8, SNORD14E, SNORD14D, SNORD14C, SCN3B, STT3A, ZNF202, HYLS1, TMEM218, ADAMTS8, LINC02873, ACRV1, CHEK1, TMEM225, ARHGEF12,
MIR4493, PUS3, FCHSD1, OR6M1, OR10S1, LOC100507548, LOC100128242, OAF, NRGN, VSIG2, ESAM, MSANTD2, LOC100130428, LOC100507283, USP2-AS1, TLCD5, VWA5A, OR8G1, SPA17, POTEG, ADAMTS15, POU2F3, CCDC15, SENCR, OR8G5,
OR6X1, SIAE, OR8G2P, FXYD6, LOC341056, THY1, DDX25, FYRD1, TMPRSS13, PANX3, LOC649133

Low copy number (1181):
CAMSAP1 UBAC1 DPH7 ZMYND19 NACC2 MIR4479 ARRDC1 INPP5E PMPCA QSOX2 SEC16A EDF1 FBXW5 STKLD1 RABL6 TRAF2 MIR4292 LOC100129999 CCDC183-AS1 PNPLA7 TMEM250 MRPL41 ENTR1 CCDC183 TMEM141
KCNT1 REXO4 LHX3 RBSG2 LCN10 NSMF ENTPD8 C8G ANAPC2 NRARP LINC02908 FUT7 SNORA17A NPDC1 LCN12 TOR4A SAPCD2 SNHG7 ENTPD2 LCNL1 CLIC3 PTGDS ABCA2 SSNA1 PAXX
LCN8 LOC100128593 LCN6 LCN15 GRIN1 ESP33 SNORA17B MAN1B1 MAN1B1-DT DPP7 UAP1L1 LRRC26 TMEM210 MIR3621 TPRN EXD3 NDOR1 RNF208 RNF224 CYSRT1 LOC100130547 CIMIP2A SLC34A3 STPG3-AS1 TUBB4B
STPG3 TMEM203 NELFB CCNE1 AJM1 MAMDC4 PHPT1 C9orf163 DKFZP434A062 GPSM1 CARD9 NOXA1 DNLZ SNAPC4 DIPK1B AGPAT2 LINC01451 EGFL7 MIR126 RABEPK HSPA5 STRBP MIR600HG GAPVD1 MIR600
ARRDC1-AS1 ZNF875 ZNF527 B3GNT4 SCAI LOC284412 DIABLO HOXA4 RABGAP1 RALA LINC00265 ANLN VPS41 LOC646999 ADAMTS13 DAGLB STARD3NL AP5Z1 HOXA-AS2 RAC1 HSDL2 PTBP3 HSDL2-AS1 PTGR1 LPAR1
ZNF483 LRRC37A5P UGCG ECPAS DNAJC25 DNAJC25-GNG10 SVEP1 MYMK OR2K2 MATCAP2 GNG10 FNBP1 SNX10 MIR4668 MUSK VPS33A LINC01176 DKFZP586I1420 HOXA3 NEUROD6 HOTAIRM1 HOXA2 HOXA1 FAM120A2P CLIP1
VPS37B SLC2A6 HIP1R CCDC62 CLIP1-AS1 HCAR3 HCAR2 HCAR1 DENR ZCCHC8 KNTC1 CACFD1 RSRC2 PMS2 FKBP9 RSPH10B CCZ1 KDELR2 USP42 EIF2AK1 AIMP2 ZNF490 MIR550A2 MIR550B2 ZNRF2P1
CBX3 CYTH3 ACP5 MIR4656 NOTCH1 MIR663B MIR4674 GPR21 ZBTB26 ZBTB6 FAM220A IQCE RP9P EHMT1 KIAA1958 ZNF853 MIR550A1 MIR550B1 PAPOLB ZNRF2 KBTBD2 ZNF569 ZDHHC4 GRID2IP BRAT1
INTS15 PPP6C OR13D1 OR13C4 OR13F1 ZNF570 ZNF793 ZNF540 ZNF781 LOC400692 ZFP30 ZNF571-AS1 ZNF571 CHST12 LFNG ZNF607 MIR4648 SLC44A1 MIR548AU ZNF529 RPS10 ZNF461 ZNF260 LOC728485 ZNF790
ZNF790-AS1 ZNF850 OR13C5 OR13C2 OR13C9 ZNF382 ZNF567 LOC100506217 GUSBP1 RPA3 LOC100131257 GCA ZNF791 IFIH1 RPS10-NUDT3 PSMD14 TBR1 DOT1L SMC2 GLCCI1 TLE2 JSRP1 PLEKHJ1 MIR1227 AMH
MIR4321 SF3A2 ANKRD27 RGS9BP PDCD5 SLC7A9 NUDT19 TDRD12 LSM14A NKD2 TAL2 SNX8 PBX3 C1GALT1 TANK INIP CELF5 PSPH MAP3K10 SUMF2 SNORA15 PHKG1 CDK13 CCT6A TLE5
NIPSNAP2 EIF3B CHCHD2 MRPS17 NUPR2 ZNF713 SLC4A10 SGTA SEPTIN14 TLE6 GALNT5 THOP1 SLC39A3 ATCAY URI1 NCLN FKTN MPLKIP OR13C3 LSM7 SPPL2B DAPK3 DIRAS1 ACVR1C FAM133DP
ERMN NUDT3 AVL9 CYTIP FSD1L AP3D1 LOC100129831 LINGO3 ZNF554 MIR637 LOC51145 OR13C8 NMRK2 GIPC3 GNG7 TRG-AS1 TBXA2R RP9 TMEM38B PIP5K1C CACTIN-AS1 MRPL54 MATK RAX2 HMG20B
ZNF77 ZNF556 ZNF555 CACTIN ZNF57 ZFP82 GNA11 PEAK3 NUP42 KLHL7 KLHL7-DT UBR2 GPNMB IGF2BP3 MALSU1 ZFR2 EEF2 TTYH3 GLO1 BTBD9-AS1 ZFP14 NIPSNAP3B APBA3 ZNF566 LOC728752
LOC644189 RPS2P32 HYCC1 CEP89 ZNF833P HIBADH ZNF780B ZNF780A ZNF546 NT5C3A MIR4673 KCTD20 SRSF3 ZNF627 STK38 MIR3683 YAE1 MFSD12 NDUFB2-AS1 FAM120A FAM120AOS MIOS LOC100129148 IFT56 MIR1183
ZNF440 SP4 ZNF439 ZNF491 ZNF441 ZNF823 HNRNPA1P10 FIGN S1PR4 GPER1 ZNF585B LOC100132077 NUTM2F LOC728026 GRB14 ZNF169 SNORA70F TJP3 TAX1BP1 ZNF573 HLA-DRB1 BBS9 NIPSNAP3A GOLM1 PDCL
NDUFB2 GNA15 TMEM209 TRA2A SSMEM1 UMAD1 KLHDC10 FZR1 LUC7L2 ZNF345 TEKTIP1 TEX10 DOHH SMIM24 ZDHHC11 NUP205 SLC12A7 ITGB8 DPY19L3 KCNH7 FMC1 UBN2 TRIM27 LOC401242 DPY19L1P1
IZUMO4 LOC100506688 SP8 BRD9 TRIP13 LOC100506098 LOC100506766 MIR4635 TRIM24 TERT LOC400684 TMPRSS9 CLPTM1L MACC1 MACC1-AS1 PALS2 RPL23P8 ZNF311 SKAP2 SLC6A18 NARS2 MIR7-1 MIR4670 ECM2 ASPN
SLC6A19 SNORA84 MIR3651 OGN NOL8 HNRNPK QNG1 RMI1 SHOC1 ABCB5 OMD CHRM2 NR4A2 GPD2 MIRLET7F1 MIRLET7A1 MIRLET7D UBQLN1 LOC349160 PTPDC1 LOC642236 LINC01501 LOC389765 KIF27 ZNF507
LINC02603 LMNB2 GKAP1 TIMM13 MIR490 MIR4468 GADD45B NFIC NRM PPP1R18 MDC1 CLK2P1 CCDC126 AKR1D1 TUBB TFAP2B TFAP2D THSD7B BTBD9 SNORD37 MIR4457 MAPKAP1 ZNF808 ZNF564 DHX16
ZNF578 ZNF701 TSBP1 HELZ2 ZNF137P BRAF ZNF83 MAP3K19 CCNT2 SUGCT MRPS33 STX17 COPB1 LOC100128398 GPLD1 ZNF606 OR7D2 OR7D4 C19orf18 SNORD90 OR7E24 PKP4 ZNF559-ZNF177 ZNF426 ZNF266
ZNF560 ZNF177 UBXN4 ZNF699 ZNF559 COBLL1 ZNF320 LRP1B ZNF709 ZNF321P ZNF702P ZNF799 ZNF763 ZNF433 ZNF816-ZNF321P ZNF816 ZNF443 ZNF611 ZNF888 ZNF468 ZNF28 ZNF563 ZNF442 ZNF700 ZNF878
STMP1 ZNF844 LOC441454 ZNF625 ZNF329 ZNF788P ZNF20 ZNF625-ZNF20 MOB3A ZNF367 NUTM2G ZNF44 INVS ZNF136 SLC71A3P ZNF665 RC3H2 MIR128-1 ERVV-2 ZNF347 HOXA5 ERVV-1 FAM221A RADIL ZNF285CP
CSNK1G2 GET4 TMEM196 CHLSN ZNF383 SLC71A2 ZNF420 GTF2H4 GPR146 MUCL3 ZNF585A ZNF568 MKLN1 TWIST1 SFTA2 VARS2 WDSUB1 LOC643072 FERD3L LYN APIP SHISAL2B SOX17 BAZ2B SNX13
ZNF600 ZNF829 DDR1 ZNF417 MIR4640 LOC100287846 IDNK LOC100128374 DNAH8 ZNF69 NFIL3 MIR4655 KHDRBS2 ZNF814 TMEM184A INTS1 MAFK LOC100128653 USP29 IARS1 ZIM3 SPIDR HIPK3 COX19 DUXA
EXOC3-AS1 SLC9A3-OT1 CEP72 LOC100288152 EXOC3 TPPP SLC9A3 INPP5F MIR4456 AHRR R3HDM1 SDHA CCDC127 MIR4477B MIR4477A CENPP PDCD6 LRRC14B TFAMP1 GHRHR ZNF418 BTBD2 PSMG3 PSMG3-AS1 ZNF256
ZDHHC11B PLEKHG4B AZFP CSTF3-DT NAA35 PSMA1 IER3 ZNF616 ZNF841 FLOT1 CSTF3 ZNF432 ELFN1 ZNF534 ZNF766 ZNF528 ZNF610 ZNF480 TCP11L1 MIR643 ZNF880 LINC00294 MIR3654 ZNF615 ZNF614
ARL6IP6 PRPF40A LOC401296 HDAC9 MICALL2 MARCHF7 CD302 UNCX ABCA7 CNN2 CSNK1G2-AS1 CDH12 PRDM9 PMCHL1 ZNF510 LOC441455 PRXL2C ZRANB3 ZNF782 DCAF12 LOC100134240 CDC14B SPOPL KCNJ3 HABP4
LOC100132781 ZNF716 STX17-AS1 YY1P2 SLC13A1 LOC100506664 NR4A3 UBAP2 LOC100289196 C6orf136 ATAT1 LRRC43 TAS2R16 LMOD2 HYAL6P WASL NDUFA5 GPR37 SGTB NLN HYAL4 ZSCAN1 PHF2 ASB15 LOC154872
ZNF135 SPAM1 TMEM229A LOC442132 ZSCAN18 IQUB LGSN TRIM23 MRS2 RAB3GAP1 LOC100505501 PPT2 LOC100507547 PRRT1 TRAPPC13 PPWD1 KAAG1 COXFA4 HDGFL1 PPT2-EGFL8 AGPAT1 EGFL8 RNF5 KCND2 SNORD121A
OR2B6 PRSS2 MCMBP OR2B2 CENPK POT1 PRKN SCIN ARL4A VWDE LYPLA1 CADPS2 ERCC6L2-AS1 FAM201B PDHX TCEA1 ERCC6L2 CTSV IL7 HOXA-AS3 PP13004 DEPDC7 AEBP1 MIR4649 GCK
SOSTDC1 ANKRD7 HLA-DRB3 HLA-DRB4 PTP4A1 MYL7 POLD2 RGS20 ARHGAP45 TMEM63B MDGA1 ZNF415 ZNF160 LINC01511 POLM PGAM2 DBNL HCG23 SLC6A3 LOC728613 SDHAP3 RNF148 RNF133 TDRD6 SLC25A27
LSM8 H1-5 H4C12 H4C13 H3C11 H2BC15 H2AC16 H2AC15 AASS PCMTD1 MKNK2 H4C11 H3C10 H2BC13 H2BC14 H2AC13 H2AC14 DCDC2 POLR1F SUN1 NUP153 FEZF1 FEZF1-AS1 LY75-CD302 CWC27
FAM8A1 LOC100131289 MIR3146 OR14J1 OR5V1 LOC100129636 OR2W1 OR2J3 OR2B3 RRS1-DT RRS1 ADAMTS6 PHF3 ADAP1 MIR339 CCDC81 LOC729506 TMEM106B MOS DST RPS13 SNORD14A LOC100508408 SNORD14B KIAA1586
DEK FAM110B BEND6 ATP8B3 KLF16 GMNN PTPRZ1 RP1 PGK2 RHAG CRISP3 CRISP2 C6orf141 LDHA LOC100506188 ZNF451 BAG2 SREK1 LOC100129098 LINC01194 SREK1IP1 RAB23 CDH18 LOC100287651 OR7E14P
MIR3159 REXO1 LY75 GLYATL3 TSPAN13 LOC100288123 GTF2H1 UEVLD MISFA LDHAL6A TOX SNORD54 RPS20 SEC23IP CYP2R1 C6orf62 ACOT13 TDP2 MDFI CYP2W1 MIR4458 MIR4636 MIR4458HG TSG101 ZFAND2A
LDHC MIR4462 GALNT13 ADAT3 SCAMP4 ABHD17A CNOT4 VXN PPP1R42 LOC100144595 PXDNL LOC100131047 HPS5 SLC5A12 SLFN12 RPRM TNFAIP6 MIR4773-2 MIR4773-1 NMI RBM43 RIF1 STAM2 EED WDR24
FBXL16 COPS5 GS52 METRN AGTPBP1 PNPLA1 HIKESHI CDKN1C ATP6V1H CRPPA CYP39A1 HTATIP2 PRL MIR1343 KCNQ1DN FIBIN RPSA2 PRR25 SOX4 C8orf44-SGK3 SGK3 CCDC89 MIR1909 SNHG6 SNORD87
VCPIP1 TCF24 MCMDC2 CREBZF C8orf44 KRTAP5-5 NBAT1 KRTAP5-4 PTTG3P ID4 LOC100506885 QSER1 PDE7A MSLN MSLNL MIR662 GNG13 RPUSD1 CHTF18 CIAO3 TMEM126A CCDC78 HAGHL ANTKMT OPRK1
KRTAP5-3 ERP44 JMJD8 LOC100303749 BZW2 KIF13A LPCAT1 CSPP1 ARFGEF1 TMEM126B BAG6 APOM GPANK1 C6orf47 GZMM CEP57 BNIP5 PRRG4 HOXA6 SUPT3H MTMR2 LY6G6C LY6G6E LY6G6D MIR4646
MPIG6B LY6G5C LY6G5B DDAH2 CSNK2B LY6G6F ABHD16A MEOX2 NHLRC1 TPMT ZNF682 KDM1B H2BC17 PICALM PRPS1L1 MRPS18B H2AC17 HOXA7 CLIC1 WNT16 ANKMY2 H3C12 AGER PBX2 GPSM3
ZNF93 MSH5 PRRC2A SNORA38 KYNU MSH5-SAPCD1 DGKB AGR2 KRTAP5-1 AIF1 CPED1 DUSP8 ING3 MIR1260B MIR1302-6 MOB2 KRTAP5-AS1 MIR563 AQP1 C11orf58 FFAR3 SLC38A10 FAM3C KRTAP5-2 ZNF90
AGR3 CHCHD3 LRRC72 NSMAF ITGA2 POU6F2 ZNF404 SDCBP ISL1 LOC642366 UBXN2B LINC01289 YKT6 JRKL-AS1 CYP7A1 MTRNR2L9 FAM76B MYBL1 CRISP1 RNY1 PDIA4 RNY3 SLC17A5 TSPAN12 MRPL14
STUB1 ADHFE1 CD109 RNF180 ADCYAP1R1 MINDY4 THSD7A GGH TTPA BPNT2 RNY4 ZNF506 CENPQ MMUT PDE3B ABCF1 DEFB133 DEFB114 DEFB113 DEFB112 DEFB110 LOC100505985 HTR1A LINC00663 OR12D3
NKAIN3 MIR877 HOXA11 HOXA10 HOXA10-HOXA9 MIR196B HOXA10-AS ERBIN LOC286178 DNAAF5 CCNO MIR586 MUC21 ONECUT3 HOXA9 PRKDC MCIDAS ZNF253 FAM99B KRTAP5-6 LOC100505570 MCM4 HOXA11-AS UBE2V2 EEPD1
EPC2 BMP5 MCUR1 IRX2 IRX2-DT ANO3 GFRAL HMGCLL1 CCDC82 HCRTR2 CASC15 RANBP9 FAM99A NOL7 CTSD IFITM10 INMT-MINDY4 C5 SNAI2 LINC00251 MIR675 PHF14 PPDPFL AGMO FANCF
MIR124-2 MIR124-2HG TGS1 SVIP LOC401463 BHLHE22 CYP7B1 C4A POLR2E H19 ST18 MUC15 CCDC179 EIF3M DXO WHR1 SKIC2 ZBTB7A CCDC73 ANO5 CRPPA-AS1 FLJ45825 RND3 CD81 FLJ32955
CEBPD GAS2 ZNF836 YTHDF3 C9orf57 EYS

Gene set: NCI-H1573
disease: adenocarcinoma (lung primary) (Cell Line Ontology, CLO_0008002)
